microRNA set: nucleobase-containing compound metabolic process
Species: Homo sapiens
Database: miEAA, miRPathDB GO Biological process mature

microRNAs (251):
hsa-miR-4254 hsa-miR-16-5p hsa-miR-494-3p hsa-miR-1301-3p hsa-miR-320c hsa-miR-302a-5p hsa-miR-6885-5p hsa-miR-490-5p hsa-miR-155-5p hsa-miR-615-3p hsa-miR-301a-3p hsa-miR-424-5p hsa-miR-4671-5p hsa-let-7c-5p hsa-miR-6835-3p hsa-let-7f-1-3p hsa-miR-422a hsa-miR-4712-5p hsa-miR-488-5p hsa-miR-190a-3p hsa-miR-195-5p hsa-miR-200b-3p hsa-miR-200c-3p hsa-miR-329-5p hsa-miR-3680-3p
hsa-miR-561-3p hsa-miR-4762-5p hsa-miR-92b-3p hsa-miR-128-3p hsa-miR-3191-5p hsa-miR-548z hsa-miR-361-5p hsa-miR-17-3p hsa-miR-548e-5p hsa-miR-4664-5p hsa-miR-497-5p hsa-miR-6888-5p hsa-miR-5681b hsa-miR-96-5p hsa-miR-31-5p hsa-miR-1180-3p hsa-miR-15a-5p hsa-miR-19b-3p hsa-miR-675-5p hsa-miR-26a-5p hsa-miR-15b-5p hsa-miR-320b hsa-miR-607 hsa-miR-24-3p hsa-miR-339-3p
hsa-miR-135a-5p hsa-miR-181b-5p hsa-miR-20b-5p hsa-miR-34a-5p hsa-miR-877-5p hsa-miR-450b-5p hsa-miR-107 hsa-miR-7844-5p hsa-miR-200a-5p hsa-miR-4509 hsa-miR-21-5p hsa-miR-33a-5p hsa-miR-133b hsa-miR-4761-3p hsa-let-7f-2-3p hsa-miR-6809-3p hsa-miR-935 hsa-miR-1185-1-3p hsa-miR-2110 hsa-miR-6789-5p hsa-miR-1296-5p hsa-miR-454-3p hsa-miR-18a-5p hsa-miR-5571-5p hsa-miR-519c-3p
hsa-miR-196b-5p hsa-miR-638 hsa-miR-106b-5p hsa-miR-363-3p hsa-miR-3973 hsa-miR-3175 hsa-miR-6838-5p hsa-miR-1229-3p hsa-miR-6881-5p hsa-miR-27a-3p hsa-miR-92a-2-5p hsa-miR-296-3p hsa-miR-30c-5p hsa-miR-199b-5p hsa-miR-301b-3p hsa-miR-4302 hsa-miR-1181 hsa-miR-144-3p hsa-miR-889-3p hsa-miR-524-5p hsa-miR-507 hsa-miR-519a-3p hsa-miR-410-3p hsa-let-7a-5p hsa-miR-130b-3p
hsa-miR-649 hsa-miR-103a-3p hsa-miR-4278 hsa-miR-130a-3p hsa-miR-766-3p hsa-miR-1255b-5p hsa-miR-193b-3p hsa-miR-548ac hsa-let-7a-3p hsa-miR-557 hsa-miR-548bb-3p hsa-miR-92a-1-5p hsa-miR-221-3p hsa-miR-6826-5p hsa-miR-31-3p hsa-miR-518c-3p hsa-miR-6076 hsa-miR-205-5p hsa-miR-6716-3p hsa-miR-149-5p hsa-miR-4325 hsa-miR-6512-5p hsa-miR-423-3p hsa-miR-505-3p hsa-miR-624-3p
hsa-miR-106b-3p hsa-miR-95-5p hsa-miR-34b-5p hsa-miR-222-3p hsa-miR-20a-5p hsa-miR-4795-3p hsa-miR-4295 hsa-miR-1185-2-3p hsa-miR-4666a-3p hsa-miR-548h-3p hsa-miR-148a-3p hsa-miR-29c-3p hsa-miR-29a-3p hsa-miR-378a-3p hsa-miR-10b-5p hsa-miR-300 hsa-miR-1246 hsa-miR-22-3p hsa-miR-34a-3p hsa-miR-9-3p hsa-miR-1277-5p hsa-miR-5692a hsa-miR-101-3p hsa-let-7b-3p hsa-miR-8076
hsa-miR-181d-5p hsa-miR-505-5p hsa-miR-5011-5p hsa-miR-342-5p hsa-miR-4693-5p hsa-miR-3925-3p hsa-miR-3611 hsa-miR-183-5p hsa-miR-214-3p hsa-miR-17-5p hsa-miR-6800-5p hsa-miR-198 hsa-miR-32-5p hsa-miR-519b-3p hsa-miR-203a-3p hsa-miR-215-5p hsa-miR-652-3p hsa-miR-484 hsa-miR-199a-5p hsa-miR-381-3p hsa-miR-218-5p hsa-miR-4305 hsa-miR-4262 hsa-miR-128-1-5p hsa-miR-486-3p
hsa-miR-200b-5p hsa-miR-92a-3p hsa-let-7e-5p hsa-miR-212-3p hsa-miR-6887-5p hsa-miR-200c-5p hsa-miR-548d-3p hsa-miR-548at-5p hsa-miR-30b-5p hsa-miR-541-5p hsa-miR-199a-3p hsa-miR-877-3p hsa-miR-3177-3p hsa-miR-99a-5p hsa-miR-429 hsa-miR-1260b hsa-miR-425-5p hsa-miR-582-5p hsa-miR-27b-3p hsa-miR-125a-5p hsa-miR-34c-5p hsa-miR-550a-3p hsa-miR-6797-3p hsa-miR-185-5p hsa-miR-452-5p
hsa-miR-625-3p hsa-miR-93-5p hsa-miR-1207-5p hsa-miR-182-5p hsa-miR-19a-3p hsa-miR-29b-3p hsa-miR-25-3p hsa-miR-125b-5p hsa-miR-186-5p hsa-miR-4318 hsa-miR-744-5p hsa-miR-202-3p hsa-miR-342-3p hsa-miR-10a-5p hsa-miR-98-3p hsa-miR-181a-5p hsa-miR-223-3p hsa-miR-146a-5p hsa-miR-6820-5p hsa-miR-324-5p hsa-miR-128-2-5p hsa-miR-23a-3p hsa-let-7c-3p hsa-miR-324-3p hsa-miR-425-3p
hsa-miR-100-5p hsa-miR-141-3p hsa-miR-326 hsa-miR-1255a hsa-miR-181c-5p hsa-miR-139-5p hsa-miR-423-5p hsa-miR-367-3p hsa-miR-605-3p hsa-miR-491-5p hsa-miR-138-5p hsa-miR-548n hsa-miR-495-3p hsa-miR-145-5p hsa-let-7b-5p hsa-miR-144-5p hsa-miR-23b-3p hsa-miR-520d-5p hsa-miR-331-3p hsa-miR-770-5p hsa-miR-503-5p hsa-miR-30a-5p hsa-miR-200a-3p hsa-miR-106a-5p hsa-miR-143-3p
hsa-let-7g-3p
